Organism: Homo sapiens
Source: Harmonizome dataset GO Biological Process Annotations 2025
Set type: biological process
Association: gene-biological process associations from curated gene annotations
Measurement: association by literature curation

Genes (135):
KCNA1 KCNJ4 KCNC3 KCNJ5 KCNK15 KCNK10 KCNJ2 KCNN2 KCNK9 HCN1 KCNG1 KCNK13 KCNV1 KCNT1 KCNH4 KCNJ18 ATP1A2 KCNK18 SLC12A4 KCNK4 KCNJ3 HCN4 KCNF1 KCNJ12 KCNV2
ATP1B3 KCNS1 KCND2 KCNJ8 SLC1A3 KCNA7 KCNIP1 KCNK5 SLC9A4 KCNA4 KCNG2 SLC9A3 KCNA5 HCN2 ABCC8 KCNK7 TMEM175 KCNN3 ATP1B1 KCND3 KCNH3 KCNE3 KCND1 SLC9A9 KCNE1
SLC9A8 KCNH2 KCNK12 KCNE4 SLC9A2 KCNK6 PKD2L1 KCNA3 KCNH8 KCNK3 KCNN1 SLC12A7 ATP4A KCNG4 KCNQ4 KCNC4 KCNQ3 SLC12A6 SLC9C1 KCNK17 KCNJ11 KCNJ14 KCNC1 KCNJ6 SLC24A4
SLC24A1 KCNK2 KCNQ2 SLC12A2 KCNJ16 ABCB8 ABCC9 KCNJ10 KCNJ9 KCNB2 KCNK1 KCNH1 ATP1A3 SLC12A5 KCNS3 KCNC2 KCNMA1 PRKD2 KCNA6 LRRC26 KCNS2 KCNU1 LRRC52 ATP1B2 KCNK16
KCNJ15 SLC9A1 KCNB1 KCNG3 ATP4B KCNH6 SLC24A3 KCNQ1 KCNJ13 LRRC38 KCNA10 KCNJ1 HPN SLC12A3 KCNQ5 KCNE5 SLC12A1 ATP12A LRRC55 FXYD2 KCNE2 SLC12A8 CCDC51 KCNA2 LETM1
ATP1A4 KCNN4 HCN3 SLC9C2 SLC9A5 NALCN KCNH7 KCNT2 SLC9A7 KCNH5

Gene list: potassium ion transmembrane transport
A process in which a potassium ion is transported from one side of a membrane to the other. (Gene Ontology, GO_0071805)
Link: http://amigo.geneontology.org/amigo/term/GO:0071805
